# uncharacterized-6

Organism: Escherichia coli K-12
Source: iModulonDB, PRECISE 278
Method: independent component analysis of RNA-seq profiles; genes with weights of opposite sign move in opposite directions

Genes (54):
- bluF (blue light- and temperature-regulated antirepressor BluF): weight +0.098
- stpA (DNA-binding transcriptional repressor StpA with RNA chaperone activity): weight +0.098
- uspD (universal stress protein D): weight +0.098
- nlpA (lipoprotein-28): weight +0.096
- yiiS (DUF406 domain-containing protein YiiS): weight +0.095
- ycaN (putative DNA-binding transcriptional regulator YcaN): weight +0.086
- yfiR (DUF4154 domain-containing protein YfiR): weight +0.085
- yhjB (putative DNA-binding transcriptional regulator YhjB): weight +0.081
- yahO (DUF1471 domain-containing protein YahO): weight +0.080
- zapC (cell division protein ZapC): weight +0.080
- yagU (DUF1440 domain-containing inner membrane protein YagU): weight +0.079
- yffB (putative reductase YffB): weight +0.079
- ybcW (uncharacterized protein YbcW): weight +0.078
- casE (pre-CRISPR RNA endonuclease): weight +0.077
- iraP (anti-adaptor protein IraP): weight +0.074
- chaA (Na(+)/K(+):H(+) antiporter ChaA): weight +0.074
- cbrC (PF03691 family colicin E2 tolerance protein CbrC): weight +0.073
- hchA (protein/nucleic acid deglycase 1): weight +0.070
- slp (starvation lipoprotein): weight +0.069
- pdeL (DNA-binding transcriptional regulator/c-di-GMP phosphodiesterase PdeL): weight +0.068
- ompT (omptin family outer membrane protease OmpT): weight +0.068
- yjiT (putative uncharacterized protein YjiT): weight +0.067
- hdhA (7-alpha-hydroxysteroid dehydrogenase): weight +0.066
- b4640_1: weight +0.066
- proV (glycine betaine ABC transporter ATP binding subunit ProV): weight +0.065
- ecpA (common pilus major subunit): weight +0.063
- ybcM (putative DNA-binding transcriptional regulator): weight +0.063
- yhdV (lipoprotein YhdV): weight +0.063
- ydcL (DUF3313 domain-containing lipoprotein YdcL): weight +0.062
- fimE (regulator for fimA): weight +0.062
- borD (prophage lipoprotein BorD): weight +0.060
- dps (DNA protection during starvation protein): weight +0.060
- ftnB (putative ferritin-like protein): weight +0.060
- pptA (tautomerase PptA): weight +0.059
- yecF (DUF2594 domain-containing protein YecF): weight +0.059
- yidL (putative DNA-binding transcriptional regulator YidL): weight +0.059
- ymgD (PF16456 family protein YmgD): weight +0.058
- nanA (N-acetylneuraminate lyase): weight -0.058
- ykiA (pseudo): weight +0.057
- ftnA (ferritin iron storage protein): weight +0.057
- mepS (peptidoglycan endopeptidase/peptidoglycan L,D-carboxypeptidase): weight +0.057
- ybjL (putative transport protein YbjL): weight +0.056
- cadC (DNA-binding transcriptional activator CadC): weight +0.056
- iap (alkaline phosphatase isozyme conversion protein): weight +0.055
- gadW (DNA-binding transcriptional dual regulator GadW): weight +0.055
- b0562_2: weight +0.054
- yceI (protein YceI): weight +0.054
- hprR (DNA-binding transcriptional dual regulator HprR): weight +0.054
- hdeD (acid-resistance membrane protein): weight +0.054
- yhjR (PF10945 family protein YhjR): weight +0.054
- ybjG (undecaprenyl pyrophosphate phosphatase): weight +0.053
- mdfA (multidrug efflux pump MdfA/Na(+):H(+) antiporter/K(+):H(+) antiporter): weight +0.053
- xisE (putative excisionase): weight +0.053
- adeD (adenine deaminase): weight +0.053

Function: Unknown Function
Category: Uncharacterized
